GO term: sepiapterin reductase (NADP+) activity
Species: Sus scrofa
Database: Gene Ontology annotations
Description: Catalysis of the reactions: 7,8-dihydrobiopterin + NADP+ = sepiapterin + NADPH + H+ and (6R)-L-erythro-5,6,7,8-tetrahydrobiopterin + 2 NADP+ = 6-pyruvoyl-5,6,7,8-tetrahydropterin + 2 H+ + 2 NADPH.
Identifier: GO:0004757
Parent terms: is a oxidoreductase activity, acting on the CH-OH group of donors, NAD or NADP as acceptor
Aspect: molecular function
Evidence codes: IBA biological aspect of ancestor; IEA electronic annotation

Genes annotated directly (1):
- SPR (sepiapterin reductase): enables, IEA; IBA
